Togaviridae disease
Homo sapiens, Enrichr library Rare Diseases AutoRIF ARCHS4 Predictions

Set type: genes associated with a disease
Resource: https://amp.pharm.mssm.edu/geneshot/

Genes (200):
ABCD1, ACSL1, ADORA2A, AMPD3, ANXA11, AP5B1, APOL3, APOL6, AQP9, ARAP1, ARHGAP27, ARHGEF11, ARHGEF2, ATF5, BATF2, BCL3, C2, CASP5, CCR5, CD274, CD4, CD40, CD68, CEBPB, CHMP4B,
CMPK2, CMTR1, CSK, CTDSP1, CTSH, CTSZ, CYBA, CYTH1, CYTH4, DHX58, DNM2, DTX3L, EFHD2, EHBP1L1, EHD1, ELF4, ELL, EPSTI1, FBRS, FCGRT, FMNL1, FURIN, GAA, GAK, GBP1,
GBP2, GMIP, GNAI2, GPR132, GPR84, GRAMD1A, GRINA, GRK2, GRN, HCK, HCLS1, HELZ2, HLA-A, HLA-B, HLA-DRB1, HLA-E, ICAM1, IFI35, IFIH1, IFIT2, IFIT3, IFNGR2, IL10RA, IL1RN, IL27,
IL4R, IRF1, IRF5, IRF7, IRF9, ISG20, ISY1-RAB43, ITGAX, KHNYN, KLF13, LAMP1, LAP3, LAPTM5, LGALS9, LILRB1, LILRB2, LILRB3, LILRB4, LITAF, LRP10, LYN, MAN2B1, MAP3K11, MAPKAPK2, MGAT1,
MOB3C, MSC, MVP, MX1, MX2, MYO1G, MYO9B, NADK, NCF1, NCF1C, NCF2, NFKB1, NFKB2, NFKBIE, NINJ1, NLRC5, NOD2, NUCB1, OAS1, OAS2, OAS3, OASL, OGFR, OSCAR, PARP10,
PARP12, PARP14, PFKFB3, PIK3AP1, PIK3R5, PILRA, PIM3, PLAUR, PLEKHM2, PLEKHO1, PLEKHO2, PML, PPP1R18, PRKCD, PSAP, PTK2B, PTPN1, RAB35, RAPGEF1, RELB, RHOG, RIPK1, RNF19B, RPS6KA1, RSAD2,
SBNO2, SECTM1, SH3BP1, SHFL, SIGLEC1, SIGLEC9, SIRPA, SLAMF1, SLAMF7, SLC15A3, SLC2A6, SMAP2, SOCS1, SPI1, SQOR, SRC, STAT1, STAT2, STAT5A, STAT6, STK40, STX11, STXBP2, SUN2, TAP1,
TCIRG1, TEP1, TFEB, TGFB1, THEMIS2, TICAM1, TLR2, TLR8, TMBIM1, TMEM127, TNFAIP2, TNFRSF14, TNFRSF1B, TNFSF10, TNIP1, TOM1, TRAF1, TRIM25, TYK2, TYMP, UNC93B1, VASP, WAS, ZC3H12A, ZNFX1
